# H2L.p

Organism: Caenorhabditis elegans
Source: WormBase anatomy annotations

post-embryonic cell of pedigree H2L.p

Genes expressed here (4):
- egl-18 (Putative transcription factor egl-18): WBPaper00053295
- elt-1 (GATA-type domain-containing protein;Transcription factor elt-1): WBPaper00053295
- lon-3 (Cuticle collagen lon-3): WBPaper00005272
- mcm-4 (DNA replication licensing factor mcm-4): WBPaper00037904

Identifier: WBbt:0007153
Parent terms: is a post-embryonic cell
